# benzaldehyde dehydrogenase (NADP+) activity

Organism: Bos taurus
Source: Gene Ontology annotations
Aspect: molecular function
Evidence codes: IEA electronic annotation

Catalysis of the reaction: benzaldehyde + NADP+ + H2O = benzoate + NADPH + H+.

Genes annotated directly (1):
- ALDH3B1 (aldehyde dehydrogenase 3 family member B1): enables, IEA

Identifier: GO:0018477
Parent terms: is a aldehyde dehydrogenase (NADP+) activity
